Transcription factor: ZNF16 (zinc finger protein 16)
Species: Homo sapiens
Database: ChEA3, GTEx co-expression library
Content: the 300 genes whose expression follows the factor's most closely across GTEx samples

Co-expressed genes (300):
ZW10, SRP68, ZNF416, ALKBH3, WDR70, DCAF4, KTN1-AS1, IDE, EIF3F, PARD3, FANCE, CDYL, FBXO28, AP4E1, PROKR1, ZSCAN25, NFX1, NOA1, AFG2B, MID2, SLAIN2, TOX4, INO80, ZNF324B, FHIP1A,
EIF3G, WDR74, EIF3A, EIF3B, ZNF543, ZNF777, CDKAL1, ABCF1, TRMT44, MRM3, NMNAT3, STX17, TTC27, RPA1, SNW1, NOP14, DDX54, BTF3, RSL1D1, DYM, LRRC47, NOC2L, ZNF778, NOM1, ABRAXAS2,
FOXN3, CENPP, ZNF134, FAF1, DHX29, RAD23B, PTPN14, SDAD1, NGDN, GTF3C4, WAPL, TIMM29, RPAP1, EIF4H, NAF1, CLIP1, ZNF383, MMADHC, CASZ1, INTS5, MRPL9, GPATCH1, HECTD1, KANSL2, ARID1B,
MCPH1, ZNF703, PALB2, ZSCAN21, RPRD2, SERBP1, PREP, ZNF398, CLPX, EIF4B, ARIH1, HBP1, EXOSC7, KARS1, EFL1, POLR3E, TSR1, EXOC4, HOXC-AS1, NUFIP1, INKA1, ACAD9, ZXDC, NR2C2AP, KPNA6,
ANKRD16, IMPA2, PSMD3, RORA, IGBP1, PIGC, LDAF1, PINX1, RTCB, B3GALNT2, BRF2, IMPDH2, MAPKAPK5, UBE4B, ACVR2A, BARD1, CSNK2A1, ZNF584, CNBP, EEF2K, HOXA7, DNMBP, NRBP1, CUL4A, USP19,
TIMM9, FBXO42, DENND2C, UBOX5, FOXJ2, ABRAXAS1, GID4, PYROXD1, USP39, THG1L, ZNF343, POLE3, ALKBH1, DPH6, EIF3C, EIF3D, ZNF526, UPF2, NACA, EIF2B4, HOXC10, HOXA9, TATDN1, ZNF561, UBIAD1,
MGME1, RPL29, GPR157, SEC24B, ZNF7, DHX32, KRR1, CIZ1, ZNF502, UBE3C, TMEM117, ATG10, UTP15, KDM3B, ZNF770, CRNKL1, ORC5, CTCF, PRKRA, RPUSD2, TP63, TBL3, KLHL27, EIF4G1, NFIC,
AIRIM, EIF1AD, PITPNM1, USP7, ADGRF2P, AKT1S1, ZCCHC4, NOP53-AS1, FYTTD1, CHERP, AAR2, UBE2G1, FASTKD2, ZNF649, PSMD11, PTCD1, PARS2, ZFP64, CYB5R1, UBXN1, DDX19B, GTF3C3, ZNF750, SDR9C7, CBLL1,
TIGD5, RINT1, BMS1, SMG1, NSMCE2, PLAA, TUFT1, BLMH, WDR43, WHAMM, NHEJ1, HOXC9, RFX7, DMXL2, GRWD1, DDX46, ZNF766, UBAC2, PRPF6, EIF3L, ETV3, TGS1, CAPN7, POLR3B, TYW1,
RPS13, MED6, SMAD1, PRMT5, ETF1, ZDHHC5, STIM1, PRCC, SETD6, AMBRA1, PCGF6, PARG, RPLP1, CDK7, POLR3C, NOL10, DHX8, PSMD7, PRKAR2A, LTV1, ACER1, ARFGAP2, RDH12, SCAF8, STAG1,
TINCR, SPRTN, YTHDF2, MYNN, ZNF57, ZNF282, DDX19A, KRT80, HIF1AN, PTPN3, FOXN1, MIOS, TMEM131, NUDT19, RRP15, MTREX, IL20RB, TGM5, AKAP8, RRS1, METAP2, ANKRD35, SETD2, ADGRF4, NRDE2,
HS3ST6, ALKBH8, RPUSD4, PA2G4, AHNAK2, THEM5, SDR42E1, ALKBH2, STARD3NL, UFSP2, PARD6G, TLCD3A, KLC3, ZNF407, PRICKLE3, IPPK, TENT5B, EEF1G, RPS6KB2, DYNC1LI1, EIF2S1, KICS2, CEP20, GEMIN5, SERPINA12
